# PMC2796172__F2

Organism: Homo sapiens
Source: Harmonizome dataset PFOCR Pathway Figure Associations 2023
Set type: pathway

Temporal Proteome and Lipidome Profiles Reveal Hepatitis C Virus-Associated Reprogramming of Hepatocellular Metabolism and Bioenergetics (Pathway Figure Optical Character Recognition, )

Genes (48):
AADAC, ACACA, ACADM, ACADVL, ACOX1, AK3, AK4, ALDH4A1, ALDOA, CS, DECR1, DLAT, ECH1, ECHS1, ENO1, FABP1, FASN, FH, GLS, GLUD1, GOT2, GPI, HADHB, IDH2, IDH3A,
IDI1, ITPA, LDHA, MDH1, MDH2, NME2, NSDHL, OAT, OPLAH, PC, PCK2, PDHA1, PGAM1, PGD, PGK1, PKLR, POLD1, SCP2, TALDO1, TG, TKT, TMEM97, TPI1

Study: PMC2796172
Link: https://pfocr.wikipathways.org/figures/PMC2796172__F2.html
